# oculocutaneous albinism type III

Organism: Homo sapiens
Source: Alliance of Genome Resources disease annotations
Evidence codes: IAGP association of genotype and phenotype

An oculocutaneous albinism that has material basis in an autosomal recessive mutation of the TYRP1 gene on chromosome 9p23.

Associated genes (1):
- TYRP1 (tyrosinase related protein 1): implicated, IAGP

Identifier: DOID:0070097
Synonyms: albinism 3; albinism III; OCA3; oculocutaneous albinism type 3; ROCA; rufous OCA
Parent terms: is a Nonsyndromic Oculocutaneous Albinism
